Relations of Homo sapiens LRRTM4 in MSigDB transcription factor motif sets, through Pathway Commons

LRRTM4 has its expression controlled by ATP12A; CEBPA; CRX; DDIT3; FOXO4; GATA4; HAND1; HLF; HMGA1; HNF1A; IRF7; MAFG; MEF2A; MEIS1; NFE2L1; NR3C1; PAX2; PAX4; POU2F1; PTF1A; SRF.